# lipoprotein transport

Organism: Homo sapiens
Source: Harmonizome dataset GO Biological Process Annotations 2015
Set type: biological process

The directed movement of any conjugated, water-soluble protein in which the nonprotein group consists of a lipid or lipids, into, out of or within a cell, or between cells, by means of some agent such as a transporter or pore. (Gene Ontology, GO_0042953)

Genes (12):
- APOB (apolipoprotein B)
- APOBEC1 (apolipoprotein B mRNA editing enzyme catalytic subunit 1)
- APOC3 (apolipoprotein C3)
- CD36 (CD36 molecule (CD36 blood group))
- CUBN (cubilin)
- LRP1 (LDL receptor related protein 1)
- MSR1 (macrophage scavenger receptor 1)
- PPARG (peroxisome proliferator activated receptor gamma)
- PRKCB (protein kinase C beta)
- UNC119 (unc-119 lipid binding chaperone)
- UNC119B (unc-119 lipid binding chaperone B)
- ZDHHC17 (zDHHC palmitoyltransferase 17)

Link: http://amigo.geneontology.org/amigo/term/GO:0042953
